# 2-oxoglutarate decarboxylation to succinyl-CoA

Organism: Drosophila melanogaster
Source: Gene Ontology annotations
Aspect: biological process
Evidence codes: IMP mutant phenotype; ISS sequence or structural similarity

The chemical reactions and pathways resulting in the formation of succinyl-CoA from 2-oxoglutarate.  In most organisms, this pathway is part of the TCA cycle and comprises a series of three reactions carried out by a multisubunit complex called the '2-oxoglutarate dehydrogenase complex', even though 2-oxoglutarate dehydrogenase activity describes only one of those reactions. The combination of the three reactions can be summarized as: 2-oxoglutarate + coenzyme A + NAD+ -> succinyl-CoA + CO2 + NADH.

Genes annotated directly (4):
- CG33791 (uncharacterized protein): involved in, ISS
- CG5214 (uncharacterized protein): involved in, IMP PMID:25126791
- Dld: involved in, ISS
- Ogdh (Oxoglutarate dehydrogenase): involved in, IMP PMID:28017472

Identifier: GO:0120551
Synonyms: 2-ketoglutarate dehydrogenase system; 2-oxoglutarate dehydrogenase system; 2alpha-ketoglutarate dehydrogenase system
Parent terms: is a 2-oxoglutarate metabolic process; is a succinyl-CoA biosynthetic process; part of tricarboxylic acid cycle
